# Serotonin Receptor Partial Agonist

Organism: Homo sapiens
Source: Enrichr library MAGMA Drugs and Diseases
Set type: genes mapped to variants associated with a trait
Resource: https://github.com/nybell/drugsets/tree/main/DATA/GENESETS

Genes (9):
BAZ2B, CASR, EHMT2, GPR139, IDO1, KYAT1, SLC22A2, SLC36A1, WARS2
